Organism: Homo sapiens
Source: Harmonizome dataset GeneRIF Biological Term Annotations
Set type: biological term
Association: gene-biological term associations from literature-supported statements describing functions of genes
Measurement: association by literature curation

Genes (30):
NR3C1, CYP3A5, AQP8, TBXT, NOS3, CD209, NPPB, PGRMC1, ACKR5, RXFP1, AQP1, CRHR2, AQP9, SMARCD3, AQP3, ABCC2, CRH, BCL6, PGR, CD163, MYC, HPGD, PTGS2, CRHR1, LYVE1,
NEWENTRY, NOS2, MMP9, KNG1, MITF

Gene list: chorion
The outer membrane of the two membranes enclosing the embryo in reptiles, birds, and mammals. In placental mammals it contributes to the development of the placenta. (BRENDA Tissue and Enzyme Source Ontology, BTO_0000252)
